ASKL
Caenorhabditis elegans, Alliance of Genome Resources curated wild-type expression

one member of Amphid neurons, single ciliated endings, probably chemo-sensory; project into ring via commissure from ventral ganglion, make diverse synaptic connections in ring neuropil

Identifier: WBbt:0003884
Parent terms: is a lateral ganglion left neuron; is a ASK; is a head neuron; is a embryonic cell; part of amphid left sensillum

Genes expressed here (177):
- ahr-1: (Nematoda Life Stage, in situ reporter) PMID:15136141
- arr-1: (Nematoda Life Stage, in situ reporter) PMID:15878875
- arrd-17: (Nematoda Life Stage, in situ reporter) PMID:22300764
- arrd-4: (Nematoda Life Stage, in situ reporter) PMID:33378642; (Nematoda Life Stage, in situ reporter) PMID:15693946
- asna-1: (Nematoda Life Stage, in situ reporter) PMID:17289575
- bra-1: (Nematoda Life Stage, in situ reporter) PMID:11353865
- C33A12.4: (Nematoda Life Stage, in situ reporter) PMID:15693946
- C39D10.5: (Nematoda Life Stage, in situ reporter) PMID:19875417
- cam-1: (Nematoda Life Stage, in situ reporter) PMID:10556063
- cank-26: (Nematoda Life Stage, in situ reporter) PMID:15693946
- ceh-100: (L4 larva Ce, expression assay) PMID:32814896
- ceh-13: (Nematoda Life Stage, in situ reporter) PMID:23305862
- ceh-21: (L4 larva Ce, in situ reporter) PMID:32814896
- ceh-30: (L4 larva Ce, in situ reporter) PMID:32814896
- ceh-38: (L4 larva Ce, in situ reporter) PMID:32814896
- ceh-39: (L4 larva Ce, in situ reporter) PMID:32814896
- ceh-41: (L4 larva Ce, in situ reporter) PMID:32814896
- ceh-44: (L4 larva Ce, expression assay) PMID:32814896
- ceh-48: (L4 larva Ce, in situ reporter) PMID:32814896
- ceh-58: (L4 larva Ce, expression assay) PMID:32814896
- ceh-74: (L4 larva Ce, in situ reporter) PMID:32814896
- ceh-82: (L4 larva Ce, in situ reporter) PMID:32814896
- ceh-88: (L4 larva Ce, in situ reporter) PMID:32814896
- ceh-89 (Homeodomain-only protein): (L4 larva Ce, expression assay) PMID:32814896
- che-3: (Nematoda Life Stage, in situ reporter) PMID:10790327
- ckr-1: (Nematoda Life Stage, in situ reporter) PMID:34766905
- clc-6: (Nematoda Life Stage, in situ reporter) PMID:15693946
- cng-2: (Nematoda Life Stage, in situ reporter) PMID:23886944
- cnx-1 (Calnexin): (Nematoda Life Stage, in situ reporter) PMID:16256074
- dac-1: (Nematoda Life Stage, in situ reporter) PMID:15620651
- daf-11: (Nematoda Life Stage, in situ reporter) PMID:10790386; (Nematoda Life Stage, in situ reporter) PMID:32193370
- daf-22: (all stages Ce, in situ reporter) PMID:28839231
- daf-25: (Nematoda Life Stage, in situ reporter) PMID:21124868
- daf-28: (Nematoda Life Stage, in situ reporter) PMID:28839231
- daf-37: (Nematoda Life Stage, in situ reporter) PMID:22665789
- daf-38: (Nematoda Life Stage, in situ reporter) PMID:22665789
- dop-3: (Nematoda Life Stage, in situ reporter) PMID:20209143
- dpy-14: (Nematoda Life Stage, in situ reporter) PMID:16496175
- dyf-11 (TRAF3-interacting protein 1): (Nematoda Life Stage, in situ reporter) PMID:15693946
- dyf-2: (Nematoda Life Stage, in situ reporter) PMID:16957054
- dyf-3: (Nematoda Life Stage, in situ reporter) PMID:15713455
- eat-4: (Nematoda Life Stage, in situ reporter) PMID:33378642; (Nematoda Life Stage, in situ reporter) PMID:24243022; 1 more
- efn-2: (Nematoda Life Stage, in situ reporter) PMID:23979582
- egl-4: (Nematoda Life Stage, in situ reporter) PMID:12571101
- elpc-1: (Nematoda Life Stage, in situ reporter) PMID:19593383
- elpc-3: (Nematoda Life Stage, in situ reporter) PMID:19593383
- eri-6: (Nematoda Life Stage, in situ reporter) PMID:18784652
- eri-7: (Nematoda Life Stage, in situ reporter) PMID:18784652
- exc-7: (newly molted young adult hermaphrodite Ce, expression assay) PMID:32550450
- flp-13: (Nematoda Life Stage, in situ reporter) PMID:15236235
- flp-21: (Nematoda Life Stage, in situ reporter) PMID:28143932; (Nematoda Life Stage, in situ reporter) PMID:19349961
- frpr-3: (Nematoda Life Stage, in situ reporter) PMID:30146306
- gcy-27: (Nematoda Life Stage, in situ reporter) PMID:33378642; (Nematoda Life Stage, in situ reporter) PMID:16547101
- glp-1: (Nematoda Life Stage, in situ reporter) PMID:23305862
- gpa-14: (Nematoda Life Stage, in situ reporter) PMID:10192394
- gpa-15: (Nematoda Life Stage, in situ reporter) PMID:10192394
- gpa-3: (Nematoda Life Stage, in situ reporter) PMID:9055081; (Nematoda Life Stage, in situ reporter) PMID:33378642
- hlh-29: (Nematoda Life Stage, in situ reporter) PMID:17258327
- ida-1: (Nematoda Life Stage, in situ reporter) PMID:11086294
- ift-81: (Nematoda Life Stage, in situ reporter) PMID:17535250
- ins-22: (Nematoda Life Stage, in situ reporter) PMID:19875417
- ins-35: (Nematoda Life Stage, in situ reporter) PMID:33984269
- ins-39: (Nematoda Life Stage, expression assay) PMID:38769103
- ins-5 (Putative insulin-like peptide beta-type 6): (Nematoda Life Stage, in situ reporter) PMID:25128585
- ins-7 (Insulin-like peptide 7;putative insulin-like peptide beta-type 4): (Nematoda Life Stage, in situ reporter) PMID:23395381
- inx-18: (Nematoda Life Stage, in situ reporter) PMID:19621339
- inx-19: (Nematoda Life Stage, in situ reporter) PMID:17512411; (Nematoda Life Stage, in situ reporter) PMID:23093425
- jbts-14: (Nematoda Life Stage, in situ reporter) PMID:15693946
- K07C11.10: (Nematoda Life Stage, in situ reporter) PMID:15693946
- kin-29: (Nematoda Life Stage, in situ reporter) PMID:11832225
- kqt-2: (Nematoda Life Stage, in situ reporter) PMID:30775442
- kvs-1: (Nematoda Life Stage, in situ reporter) PMID:12533541
- lin-29: (adult Ce, expression assay) PMID:30599092; (L4 larva Ce, expression assay) PMID:30599092
- lin-41: (Nematoda Life Stage, expression assay) PMID:35622497
- lite-1 (High-energy light unresponsive protein 1): (Nematoda Life Stage, in situ reporter) PMID:25640076
- maph-9: (Nematoda Life Stage, in situ reporter) PMID:15693946
- mapk-15: (Nematoda Life Stage, in situ reporter) PMID:28745435; (Nematoda Life Stage, in situ reporter) PMID:29301909
- mir-124: (Nematoda Life Stage, in situ reporter) PMID:20176573
- mks-5: (Nematoda Life Stage, in situ reporter) PMID:21689635
- mls-2: (Nematoda Life Stage, in situ reporter) PMID:18316179; (L4 larva Ce, in situ reporter) PMID:32814896
- myrf-1: (Nematoda Life Stage, in situ reporter) PMID:21989027
- nlp-10 (Neuropeptide-Like Protein): (Nematoda Life Stage, in situ reporter) PMID:11717458
- nlp-14: (Nematoda Life Stage, in situ reporter) PMID:23577128; (Nematoda Life Stage, in situ reporter) PMID:11717458
- nlp-3: (Nematoda Life Stage, in situ reporter) PMID:30677018
- nlp-57: (Nematoda Life Stage, in situ reporter) PMID:19875417
- nlp-8: (Nematoda Life Stage, in situ reporter) PMID:11717458
- nmgp-1: (adult hermaphrodite Ce, in situ reporter) PMID:34816431
- nphp-1: (Nematoda Life Stage, in situ reporter) PMID:15693946
- nphp-4: (Nematoda Life Stage, in situ reporter) PMID:15693946
- npr-11: (Nematoda Life Stage, in situ reporter) PMID:32576621
- npr-5: (Nematoda Life Stage, in situ reporter) PMID:19356718
- odr-1: (Nematoda Life Stage, in situ reporter) PMID:33378642
- odr-4 (Odorant response abnormal protein 4): (Nematoda Life Stage, in situ reporter) PMID:9590179; (Nematoda Life Stage, in situ reporter) PMID:24603482
- odr-8: (Nematoda Life Stage, in situ reporter) PMID:24603482
- osm-3 (Osmotic avoidance abnormal protein 3): (Nematoda Life Stage, in situ reporter) PMID:7714894
- osm-6: (Nematoda Life Stage, in situ reporter) PMID:9475731
- osm-9: (Nematoda Life Stage, in situ reporter) PMID:9334401
- pdf-1: (Nematoda Life Stage, in situ reporter) PMID:19686386
- peli-1: (Nematoda Life Stage, in situ reporter) PMID:21908398
- pkc-2: (Nematoda Life Stage, in situ reporter) PMID:28716951
- pnc-1: (Nematoda Life Stage, in situ reporter) PMID:24753121; (Nematoda Life Stage, in situ reporter) PMID:19820182
- R102.2: (Nematoda Life Stage, in situ reporter) PMID:15693946
- rgs-3: (Nematoda Life Stage, in situ reporter) PMID:17196529
- sax-7: (Nematoda Life Stage, in situ reporter) PMID:30117807
- selt-1.1 (Thioredoxin reductase-like selenoprotein T homolog selt-1.1): (all stages Ce, in situ reporter) PMID:28347729
- sgk-1: (Nematoda Life Stage, in situ reporter) PMID:15068796
- snet-1: (Nematoda Life Stage, in situ reporter) PMID:20929849
- snf-5: (Nematoda Life Stage, in situ reporter) PMID:23580723
- sod-5: (L3 larva Ce, in situ reporter) PMID:19056880
- sox-3: (Nematoda Life Stage, RNA in situ) PMID:26153233
- sra-12: (Nematoda Life Stage, in situ reporter) PMID:33378642
- sra-7: (Nematoda Life Stage, in situ reporter) PMID:7585938
- sra-9: (Nematoda Life Stage, in situ reporter) PMID:7585938; (Nematoda Life Stage, in situ reporter) PMID:28143932
- srab-13: (Nematoda Life Stage, in situ reporter) PMID:29293491
- srab-3: (Nematoda Life Stage, in situ reporter) PMID:29293491
- srab-7: (Nematoda Life Stage, in situ reporter) PMID:29293491
- srab-8: (Nematoda Life Stage, in situ reporter) PMID:29293491
- srb-13: (Nematoda Life Stage, expression assay) PMID:28662030; (Nematoda Life Stage, in situ reporter) PMID:28662030
- srb-16: (Nematoda Life Stage, in situ reporter) PMID:28662030
- srb-5: (Nematoda Life Stage, in situ reporter) PMID:29293491
- srb-6: (Nematoda Life Stage, in situ reporter) PMID:33378642
- srbc-64: (Nematoda Life Stage, in situ reporter) PMID:19797623; (Nematoda Life Stage, in situ reporter) PMID:23482491; 1 more
- srbc-66: (Nematoda Life Stage, in situ reporter) PMID:19797623; (Nematoda Life Stage, in situ reporter) PMID:29572244
- srd-23: (Nematoda Life Stage, in situ reporter) PMID:24646679
- srd-36: (Nematoda Life Stage, in situ reporter) PMID:29293491
- srg-2: (Nematoda Life Stage, in situ reporter) PMID:7585938
- srg-4: (Nematoda Life Stage, in situ reporter) PMID:29293491
- srg-41 (Serpentine receptor class gamma): (Nematoda Life Stage, in situ reporter) PMID:19875417
- srg-8: (Nematoda Life Stage, in situ reporter) PMID:7585938
- srg-9: (Nematoda Life Stage, in situ reporter) PMID:29293491
- srh-142 (Serpentine Receptor, class H): (Nematoda Life Stage, in situ reporter) PMID:29293491
- srh-241: (Nematoda Life Stage, in situ reporter) PMID:29293491
- srh-269: (Nematoda Life Stage, in situ reporter) PMID:29293491
- srh-56: (Nematoda Life Stage, in situ reporter) PMID:32315298
- srh-62: (Nematoda Life Stage, in situ reporter) PMID:29293491
- srh-71: (Nematoda Life Stage, in situ reporter) PMID:29293491
- sri-26: (Nematoda Life Stage, in situ reporter) PMID:29293491
- sri-36: (Nematoda Life Stage, in situ reporter) PMID:29293491
- sri-39: (Nematoda Life Stage, in situ reporter) PMID:29293491
- sri-5: (Nematoda Life Stage, in situ reporter) PMID:29293491
- srn-1: (Nematoda Life Stage, in situ reporter) PMID:29293491
- srr-7: (Nematoda Life Stage, in situ reporter) PMID:29293491
- srsx-38: (Nematoda Life Stage, in situ reporter) PMID:29293491
- srsx-5: (Nematoda Life Stage, in situ reporter) PMID:29293491
- sru-1: (Nematoda Life Stage, in situ reporter) PMID:29293491
- sru-8: (Nematoda Life Stage, in situ reporter) PMID:29293491
- srv-27: (Nematoda Life Stage, in situ reporter) PMID:29293491
- srv-34: (Nematoda Life Stage, in situ reporter) PMID:29293491
- srv-5: (Nematoda Life Stage, in situ reporter) PMID:29293491
- srv-8: (Nematoda Life Stage, in situ reporter) PMID:29293491
- srw-108: (Nematoda Life Stage, in situ reporter) PMID:29293491
- srx-14: (Nematoda Life Stage, in situ reporter) PMID:29293491
- srx-4: (Nematoda Life Stage, in situ reporter) PMID:29293491
- str-261: (Nematoda Life Stage, in situ reporter) PMID:29293491
- tax-2 (Cyclic nucleotide-binding domain-containing protein): (Nematoda Life Stage, in situ reporter) PMID:8893026
- tax-4: (Nematoda Life Stage, in situ reporter) PMID:8893027
- tax-6: (Nematoda Life Stage, in situ reporter) PMID:11879652
- tbb-4: (Nematoda Life Stage, in situ reporter) PMID:20421600
- trak-1: (Nematoda Life Stage, in situ reporter) PMID:18592415
- trpa-1: (Nematoda Life Stage, in situ reporter) PMID:17450139
- ttbk-3 (non-specific serine/threonine protein kinase): (Nematoda Life Stage, in situ reporter) PMID:26976437
- ttbk-6: (Nematoda Life Stage, in situ reporter) PMID:26976437
- ttx-3: (Nematoda Life Stage, in situ reporter) PMID:24353061; (L4 larva Ce, expression assay) PMID:32814896
- ttx-7: (Nematoda Life Stage, in situ reporter) PMID:17158747
- tub-1: (Nematoda Life Stage, in situ reporter) PMID:16054097
- tyra-3: (Nematoda Life Stage, in situ reporter) PMID:21412235
- ubh-1: (Nematoda Life Stage, in situ reporter) PMID:32371398
- ubh-2: (Nematoda Life Stage, in situ reporter) PMID:32371398
- ubh-3: (Nematoda Life Stage, in situ reporter) PMID:32371398
- unc-103: (Nematoda Life Stage, in situ reporter) PMID:12684455
- unc-36: (Nematoda Life Stage, in situ reporter) PMID:16838374
- unc-8: (Nematoda Life Stage, in situ reporter) PMID:33378642
- vab-3: (L4 larva Ce, in situ reporter) PMID:32814896
- wrk-1: (Nematoda Life Stage, in situ reporter) PMID:19341471
- Y55D5A.1: (Nematoda Life Stage, in situ reporter) PMID:15693946
- zig-4 (Zwei Ig domain protein zig-4): (Nematoda Life Stage, in situ reporter) PMID:11809975
- zig-5: (Nematoda Life Stage, in situ reporter) PMID:11809975
